microRNA set: PLAGL1
Species: Homo sapiens
Database: miEAA, NPInter mature

microRNAs (2):
hsa-miR-370-3p hsa-miR-665
